post-embryonic eye morphogenesis
Homo sapiens, miEAA, miRPathDB GO Biological process mature

microRNAs (1):
hsa-miR-125b-5p
